# Main olfactory bulb, granule layer

Organism: Mus musculus
Source: Enrichr library Allen Brain Atlas
Set type: genes expressed above or below the brain average in a brain structure
Resource: http://www.brain-map.org/

Up-regulated or higher (301):
Abcd3, Abl2, Ablim3, Acr, Actl6a, Acvr2b, Adamts19, Adamts5, Adcy8, Adra1a, Akap13, Alk, Alx3, Ankfn1, Ankrd23, Ankrd34c, Ankrd45, Ano4, Ano6, Apc, Apol6, Apold1, Arhgap31, Arid1a, Art1,
Bace2, Bard1, Bpifb6, Btg1, Bub1b, C11ORF84, C11ORF96, C16ORF95, C1ORF234, Cacna1d, Cacng5, CALML5, Cand2, Capn6, Cask, Ccdc134, Ccdc33, Ccdc57, Ccdc88a, Ccl11, Ccnl1, Ccr3, Cd300a, Cd300lg, Cdc42ep3,
Cdcp1, Cdh4, Cdhr1, Cdhr5, Cdkn1a, Cdkn1b, Ceacam1, Cemip2, Chd1, Chrna10, Chst4, Chsy1, Chsy3, Cic, Cimap1c, Cldn7, Cln6, Ccr4, Cnpy1, Col24a1, Cpa6, Cpne4, Crhr1, Csdc2, Ctbp2,
Ctdsp1, CXORF23, CXORF66, Ahrr, Cyp20a1, Dact1, Dcx, Hrh2, Dkk4, Dll1, Dlx2, Dlx6, Dmrtc2, Dock10, Dpys, Ell3, Eml5, Eomes, Epgn, ERVFRD-1, Evi2b, Eya3, Fabp7, Fam184a, Fam20c,
Fcrla, Fgf8, Filip1l, Fn1, Fosb, Foxn4, Frzb, Fstl5, Gabrr2, Galntl6, Garin2, Garin5b, Gcnt1, Gjd2, Gli3, Gnai3, Gng4, Golga4, Gp1ba, Gprc5b, Gpsm1, Grb2, Grip2, Hbp1, Hey2,
Heyl, Hmgxb4, Hoxa10, Hspb3, Hycc1, Idh2, Ift140, Igsf3, Il1rn, Impdh1, Incenp, Inhba, Inppl1, Insyn2a, Ipo13, Itga6, Jup, Kank3, Kcnb2, Kcnh5, Kdm6a, Kdm6b, Kitl, Klhl5, Krt14,
Lama3, Lancl3, Lgr4, Lgr5, Lgr6, Lhfpl3, Lix1, Lmnb2, Lonrf3, Lrch2, Lrp8, Lrrc55, Map3k1, Mapkbp1, Mcph1, Med11, Metap1d, Mex3d, Mitf, Mtor, Mxd3, Ncor1, Nfatc1, Nlrp9b, Nmb,
Npffr2, Nphp1, Npr1, Nrip3, Ntn3, Ntn4, Nudt16, Nup107, Otop2, Otud6a, Pacsin2, Patl1, Pax6, Pbx3, Pcbp3, Pcdh18, Pcdha10, Pcdha4, Pcdha9, Pcdhb12, Pcdhga10, Pcdhga11, Pcdhga9, Pgap1, Phf2,
Phf6, Pid1, Pitpnm3, Plekha1, Plekha2, Plscr4, Plxna3, Pold3, Ppfibp1, Ppm1j, Ppp3cc, Prim1, Prokr2, Prss36, Prss45, Ptgr1, Ptpro, Rac2, Rad17, Rasa2, Rasa4, Rev3l, Rgr, Rhobtb3, Rsad2,
S1pr3, Sack1b, Sall1, Sall3, Scamp2, Scgn, Scn10a, Scyl2, Sebox, Sec24c, Selp, Sema3c, Sema6a, Sema6c, Serinc5, Sertad4, Sh3bp4, Shkbp1, Slc12a9, Slc16a8, Slc22a3, Slc4a4, Slc9a9, SLCO1B3, Smarcad1,
Sntg2, Snx24, Sox4, Sp8, St6galnac3, Stxbp3, Syk, Synpr, Syt10, Syt6, Tab1, Tbpl2, Tbx21, Tbx6, Tent4b, Tex2, Tjp1, Tln1, Tm7sf3, Tmem131l, Tmem40, Tmod3, Tnpo1, Tnxb, TP53BP2,
Trdn, Trim24, Tshz1, Tspan15, Tssk4, Txnrd3, Uba7, Ube2e3, Vamp2, Vipr2, VN1R4, Vsig2, Wdfy1, Wiz, Wnt5a, Xrcc3, Yes1, Zbtb12, Zbtb40, Zfp407, Zfp516, Zfp583, Zfp711, Zkscan5, ZNF688,
Zswim6

Down-regulated or lower (300):
Ssbp3, Eif3g, Gmfb, Ccdc92, Pygb, Trabd, Rpl24, Ankrd13d, Hgsnat, Ecel1, Clic6, C4ORF50, Ndufb8, Mapk11, Cdh7, Rps23, Tapt1, Megf11, Nit2, Aldh18a1, Nefl, Bend6, St8sia3, Stat5a, Six3,
Tspan6, Tppp3, Mpnd, Acsl1, Dync1li2, Dop1b, Gramd1a, Fbxo10, Syt13, Mcrip2, Hspd1, Glra2, Esd, Kazn, Ranbp1, Zdhhc20, Taf13, C21ORF59, Rpl26, Atp8a2, Fzr1, Pgm2l1, Adgrl2, Rph3a, Maea,
Omg, Uchl1, Telo2, Hpca, Erp44, ZNF358, Dus1l, Flnb, Gfra1, Mfsd6, Ncoa7, Cnr1, Zdbf2, Nipa1, Slc1a6, Ubfd1, Vdac3, Hspa4l, E2f6, Klc2, Timm8b, Fermt2, Cacna2d3, Abhd14b, Vti1b,
Otp, Pvalb, Myo1c, Rnh1, Caprin1, Stoml2, Slc24a3, Scnn1g, Cmtm4, Mphosph6, Spryd3, Manba, Fau, Htr1b, Acot13, Atp5if1, Mkln1, Sumo1, Kif22, Nudc, Usp33, Ndufb2, Sh2d5, Lmtk3, Flot2,
Tbcb, Pcsk1n, Nfkbie, Stmn4, Hoxd9, Cops6, Gtf2h4, Ogfod1, Abca3, Mttp, Sfn, Ndufs8, Endod1, Terf2ip, Rpl10, Pcyox1, Mta3, Hmx3, Ephb6, Slc35h1, Mcam, Specc1, Ptprcap, Tm2d3, Brd8,
Slc35b2, Spns2, Cr1l, Cenpw, Iqsec1, Hmox2, Hapln4, Acy1, Guk1, Npdc1, Asl, Chchd4, Tprg1l, Vps28, Gps1, Suclg1, Dip2a, Npas1, Ola1, Tmeff1, Ephb4, Poglut1, Chrna4, Epha8, Arhgef15,
Enpp5, Rab27b, Atmin, Fam20b, Rnf115, Pllp, Gsk3b, Dab2ip, Pak3, E2f3, Mmaa, Hdac8, Actr10, Agrn, Etfa, Rab24, Kifc2, Dph1, Crlf2, Lamtor2, Slc24a2, Leprotl1, Oprk1, Eef1g, Rap1gap,
Smarca2, Frmd5, Scn4b, Anapc4, Kndc1, Emb, Eef2, KIAA0020, Gpr37, Pafah1b1, Psmb1, Kcnc4, Spock1, Dnaja2, Trim32, Adamts3, Mpp1, Donson, Fam98c, Megf8, Csrp1, Trim3, Mrpl35, Herc2, Dnajb12,
Oprl1, Hspb7, Slc25a33, Map4k2, Hspb8, Spint2, Map2k4, Eif2b1, Atl3, Rps6, Cer1, Kcnab1, Eml2, Chl1, Pglyrp1, Calb1, Rgs2, Pdcl3, Kif5c, Adam23, Yju2, Rpl6, Isca1, Lmbrd1, Slc39a14,
Gnpat, Ripply3, Tomm34, Rps28, Entpd6, Fam149a, Lypd6, Rbms3, Syngr2, Klf7, Aurka, G3bp2, Ccdc136, Vat1l, Ankrd24, Gmppa, Cabp7, Mib2, Slc9a6, Grin3a, Cyp26b1, Ywhah, Mark4, Rpl4, Plscr3,
Sst, Ephb2, Dusp26, Mapk9, Prox1, Sdsl, Slit2, LOC100129361, Chd2, Otx2, Cd83, Akr7a5, ZNF483, Stmn3, Slc25a11, Cox7a2l, RPS4Y1, Dbnl, Resp18, Ramp3, Rragb, Magee1, Nap1l2, Klhl26, Gabbr2,
Skp1, Gnas, Kctd10, Syt2, Rela, Drc4, Wnt9a, Ndn, Sema4f, Cbr1, Septin10, Bcl2l2, Uhmk1, Mrps34, Lonp2, Nmnat2, Cpeb2, Fam135b, Cys1, Rps8, Ndufv2, Reep5, Rps24, B4galt3, Armc9
